Organism: Homo sapiens
Source: Harmonizome dataset HMDB Metabolites of Enzymes
Set type: metabolite
Association: protein-metabolite associations by manual literature curation
Measurement: association by literature curation

Genes (77):
- ABCB4 (ATP binding cassette subfamily B member 4)
- APOA5 (apolipoprotein A5)
- ARFGAP1 (ARF GTPase activating protein 1)
- ATP10A (ATPase phospholipid transporting 10A (putative))
- ATP10B (ATPase phospholipid transporting 10B (putative))
- ATP10D (ATPase phospholipid transporting 10D (putative))
- ATP11A (ATPase phospholipid transporting 11A)
- ATP11B (ATPase phospholipid transporting 11B (putative))
- ATP11C (ATPase phospholipid transporting 11C (ATP11C blood group))
- ATP8A1 (ATPase phospholipid transporting 8A1)
- ATP8A2 (ATPase phospholipid transporting 8A2)
- ATP8B1 (ATPase phospholipid transporting 8B1)
- ATP8B2 (ATPase phospholipid transporting 8B2)
- ATP8B3 (ATPase phospholipid transporting 8B3)
- ATP8B4 (ATPase phospholipid transporting 8B4 (putative))
- ATP9A (ATPase phospholipid transporting 9A)
- BDH1 (3-hydroxybutyrate dehydrogenase 1)
- CEPT1 (choline/ethanolamine phosphotransferase 1)
- CHKA (choline kinase alpha)
- CHPT1 (choline phosphotransferase 1)
- CLC (Charcot-Leyden crystal galectin)
- LCAT (lecithin-cholesterol acyltransferase)
- LPCAT1 (lysophosphatidylcholine acyltransferase 1)
- LPCAT2 (lysophosphatidylcholine acyltransferase 2)
- LPCAT3 (lysophosphatidylcholine acyltransferase 3)
- LRAT (lecithin retinol acyltransferase)
- LYPLA1 (lysophospholipase 1)
- LYPLA2 (lysophospholipase 2)
- MOGAT2 (monoacylglycerol O-acyltransferase 2)
- PCTP (phosphatidylcholine transfer protein)
- PCYT1A (phosphate cytidylyltransferase 1A, choline)
- PCYT1B (phosphate cytidylyltransferase 1B, choline)
- PEBP1 (phosphatidylethanolamine binding protein 1)
- PEBP4 (phosphatidylethanolamine binding protein 4)
- PEMT (phosphatidylethanolamine N-methyltransferase)
- PITPNA (phosphatidylinositol transfer protein alpha)
- PITPNB (phosphatidylinositol transfer protein beta)
- PITPNM1 (phosphatidylinositol transfer protein membrane associated 1)
- PITPNM2 (phosphatidylinositol transfer protein membrane associated 2)
- PITPNM3 (PITPNM family member 3)
- PLA2G10 (phospholipase A2 group X)
- PLA2G12A (phospholipase A2 group XIIA)
- PLA2G12B (phospholipase A2 group XIIB)
- PLA2G15 (phospholipase A2 group XV)
- PLA2G1B (phospholipase A2 group IB)
- PLA2G2A (phospholipase A2 group IIA)
- PLA2G2C (phospholipase A2 group IIC)
- PLA2G2D (phospholipase A2 group IID)
- PLA2G2E (phospholipase A2 group IIE)
- PLA2G2F (phospholipase A2 group IIF)
- PLA2G3 (phospholipase A2 group III)
- PLA2G4A (phospholipase A2 group IVA)
- PLA2G4B (phospholipase A2 group IVB)
- PLA2G4C (phospholipase A2 group IVC)
- PLA2G4D (phospholipase A2 group IVD)
- PLA2G4E (phospholipase A2 group IVE)
- PLA2G4F (phospholipase A2 group IVF)
- PLA2G5 (phospholipase A2 group V)
- PLA2G6 (phospholipase A2 group VI)
- PLB1 (phospholipase B1)
- PLCD3 (phospholipase C delta 3)
- PLD1 (phospholipase D1)
- PLD2 (phospholipase D2)
- PLD3 (phospholipase D family member 3)
- PLD4 (phospholipase D family member 4)
- PLD6 (phospholipase D family member 6)
- PLSCR1 (phospholipid scramblase 1)
- PLSCR2 (phospholipid scramblase 2)
- PLSCR3 (phospholipid scramblase 3)
- PLSCR4 (phospholipid scramblase 4)
- PLSCR5 (phospholipid scramblase family member 5)
- PLTP (phospholipid transfer protein)
- PNPLA6 (patatin like domain 6, lysophospholipase)
- PTDSS1 (phosphatidylserine synthase 1)
- SCGB1A1 (secretoglobin family 1A member 1)
- SGMS1 (sphingomyelin synthase 1)
- SGMS2 (sphingomyelin synthase 2)

Gene set: PC(15:0/22:4(7Z,10Z,13Z,16Z))
Link: http://www.hmdb.ca/metabolites/HMDB07955
